Organism: Mus musculus
Source: miEAA, miRBase Seed family mature

microRNAs (1):
mmu-miR-6920-5p

microRNA set: CACAAUG
